Organism: Homo sapiens
Source: miEAA, GO Annotations indirect mature

microRNAs (298):
hsa-miR-4722-5p, hsa-miR-939-5p, hsa-miR-548c-5p, hsa-miR-578, hsa-miR-548n, hsa-miR-6129, hsa-miR-548c-3p, hsa-miR-4714-5p, hsa-miR-1255a, hsa-miR-223-5p, hsa-miR-548as-5p, hsa-miR-6838-5p, hsa-miR-761, hsa-miR-4803, hsa-miR-6769b-5p, hsa-miR-625-5p, hsa-miR-548l, hsa-miR-495-3p, hsa-miR-3619-5p, hsa-miR-1298-3p, hsa-miR-548ap-5p, hsa-miR-3144-5p, hsa-miR-548ae-5p, hsa-miR-4763-3p, hsa-miR-5010-5p,
hsa-miR-126-5p, hsa-miR-15b-5p, hsa-miR-8089, hsa-miR-6856-3p, hsa-miR-6795-5p, hsa-miR-5006-3p, hsa-miR-5193, hsa-miR-4646-5p, hsa-miR-504-5p, hsa-miR-187-5p, hsa-miR-6825-5p, hsa-miR-4653-5p, hsa-miR-652-3p, hsa-miR-4744, hsa-miR-6836-5p, hsa-miR-4682, hsa-miR-152-3p, hsa-miR-548ab, hsa-miR-4643, hsa-miR-892c-5p, hsa-miR-7162-5p, hsa-miR-6758-5p, hsa-miR-6832-3p, hsa-miR-6878-5p, hsa-miR-516a-3p,
hsa-miR-1193, hsa-miR-3680-3p, hsa-miR-3908, hsa-miR-873-5p, hsa-miR-412-3p, hsa-miR-424-5p, hsa-miR-4723-5p, hsa-miR-4644, hsa-miR-6511b-5p, hsa-miR-329-3p, hsa-miR-6074, hsa-miR-192-5p, hsa-let-7b-5p, hsa-miR-4308, hsa-miR-6742-3p, hsa-miR-802, hsa-miR-103a-3p, hsa-miR-548an, hsa-miR-4668-3p, hsa-miR-3921, hsa-miR-3192-5p, hsa-miR-505-5p, hsa-miR-6797-5p, hsa-miR-184, hsa-miR-3133,
hsa-miR-3175, hsa-miR-4666a-5p, hsa-miR-548ar-5p, hsa-miR-627-5p, hsa-miR-1207-5p, hsa-miR-92a-2-5p, hsa-miR-520a-3p, hsa-miR-6730-3p, hsa-miR-6804-5p, hsa-miR-6827-5p, hsa-miR-6133, hsa-miR-6887-5p, hsa-miR-132-3p, hsa-miR-548e-5p, hsa-miR-548h-5p, hsa-miR-214-3p, hsa-miR-16-2-3p, hsa-miR-10b-3p, hsa-miR-6765-5p, hsa-miR-1249-5p, hsa-miR-382-3p, hsa-miR-6127, hsa-miR-376a-3p, hsa-miR-1911-5p, hsa-miR-6841-3p,
hsa-miR-548aq-5p, hsa-miR-8081, hsa-miR-497-5p, hsa-miR-149-3p, hsa-miR-4270, hsa-miR-92a-1-5p, hsa-miR-548bb-5p, hsa-miR-8063, hsa-miR-548au-5p, hsa-miR-4306, hsa-miR-6837-3p, hsa-miR-6792-5p, hsa-miR-516b-3p, hsa-miR-5187-5p, hsa-miR-30d-5p, hsa-miR-145-3p, hsa-miR-4510, hsa-miR-548am-5p, hsa-miR-4756-5p, hsa-miR-658, hsa-miR-4728-5p, hsa-miR-125a-3p, hsa-miR-937-5p, hsa-miR-8085, hsa-miR-2277-3p,
hsa-miR-548t-5p, hsa-miR-491-3p, hsa-miR-548j-5p, hsa-miR-548i, hsa-miR-548az-5p, hsa-miR-4507, hsa-miR-619-5p, hsa-miR-99a-5p, hsa-miR-6873-5p, hsa-miR-6852-5p, hsa-miR-548o-5p, hsa-miR-583, hsa-miR-3942-5p, hsa-miR-7-1-3p, hsa-miR-302c-5p, hsa-miR-548ay-5p, hsa-miR-646, hsa-miR-181b-2-3p, hsa-miR-4785, hsa-miR-548ad-5p, hsa-miR-4690-3p, hsa-miR-4441, hsa-miR-33b-5p, hsa-miR-4719, hsa-miR-1321,
hsa-miR-4524a-3p, hsa-miR-4699-3p, hsa-miR-4700-5p, hsa-miR-8054, hsa-miR-5698, hsa-miR-548d-5p, hsa-miR-4509, hsa-miR-3616-3p, hsa-miR-4776-5p, hsa-miR-204-5p, hsa-miR-21-5p, hsa-miR-204-3p, hsa-miR-107, hsa-miR-3120-3p, hsa-miR-8485, hsa-miR-671-5p, hsa-miR-3660, hsa-miR-16-5p, hsa-miR-506-5p, hsa-miR-6883-5p, hsa-miR-6125, hsa-miR-3619-3p, hsa-miR-4522, hsa-miR-4755-5p, hsa-miR-7111-5p,
hsa-miR-1343-5p, hsa-miR-15a-5p, hsa-miR-6783-3p, hsa-miR-1343-3p, hsa-miR-5094, hsa-let-7e-5p, hsa-miR-6751-5p, hsa-miR-33a-5p, hsa-miR-4420, hsa-miR-6731-5p, hsa-miR-548b-5p, hsa-miR-221-3p, hsa-miR-548k, hsa-miR-4766-3p, hsa-miR-6750-5p, hsa-miR-5685, hsa-miR-6793-5p, hsa-miR-944, hsa-miR-186-5p, hsa-miR-34c-3p, hsa-miR-362-3p, hsa-miR-4314, hsa-miR-2115-5p, hsa-miR-590-5p, hsa-miR-4703-5p,
hsa-miR-602, hsa-miR-195-3p, hsa-miR-3664-5p, hsa-miR-4263, hsa-miR-148b-3p, hsa-miR-6077, hsa-miR-4495, hsa-miR-31-3p, hsa-miR-6803-5p, hsa-miR-466, hsa-miR-548y, hsa-miR-548ak, hsa-miR-524-5p, hsa-miR-6895-5p, hsa-miR-4665-5p, hsa-miR-542-5p, hsa-miR-3150a-3p, hsa-miR-6763-5p, hsa-miR-6870-5p, hsa-miR-548v, hsa-miR-95-5p, hsa-miR-6822-5p, hsa-miR-7109-5p, hsa-miR-548a-5p, hsa-miR-185-5p,
hsa-miR-520d-5p, hsa-miR-222-3p, hsa-miR-5582-5p, hsa-miR-3940-5p, hsa-miR-30a-5p, hsa-miR-4526, hsa-miR-8055, hsa-miR-4799-5p, hsa-miR-1275, hsa-miR-576-5p, hsa-miR-4667-5p, hsa-miR-195-5p, hsa-miR-8064, hsa-miR-6811-5p, hsa-miR-548w, hsa-miR-6506-5p, hsa-miR-6754-5p, hsa-miR-3121-3p, hsa-miR-5692a, hsa-miR-1255b-5p, hsa-miR-6769a-5p, hsa-miR-764, hsa-miR-6754-3p, hsa-miR-541-3p, hsa-miR-548p,
hsa-miR-1286, hsa-miR-215-5p, hsa-miR-181b-3p, hsa-miR-6755-3p, hsa-miR-374b-3p, hsa-miR-211-5p, hsa-miR-6794-5p, hsa-miR-3691-3p, hsa-miR-6785-5p, hsa-miR-4739, hsa-miR-4328, hsa-miR-3918, hsa-miR-3690, hsa-miR-7-2-3p, hsa-miR-3910, hsa-miR-5002-5p, hsa-miR-6132, hsa-miR-3934-5p, hsa-miR-5688, hsa-miR-559, hsa-miR-6165, hsa-miR-939-3p, hsa-miR-3613-3p, hsa-miR-6889-5p, hsa-miR-6777-3p,
hsa-miR-510-3p, hsa-miR-3620-3p, hsa-miR-4795-3p, hsa-miR-3197, hsa-miR-4525, hsa-miR-654-5p, hsa-miR-6777-5p, hsa-miR-148a-3p, hsa-miR-92b-5p, hsa-miR-6820-5p, hsa-miR-6781-5p, hsa-miR-605-3p, hsa-miR-623, hsa-miR-6130, hsa-miR-6856-5p, hsa-miR-124-3p, hsa-miR-4256, hsa-miR-513b-5p, hsa-miR-548av-5p, hsa-miR-6719-3p, hsa-miR-4716-3p, hsa-miR-3649, hsa-let-7a-5p

microRNA set: endoribonuclease activity, cleaving siRNA-paired mRNA (GO:0070551)
